Organism: Mus musculus
Source: Gene Ontology annotations
Aspect: biological process
Evidence codes: IBA biological aspect of ancestor; IDA direct assay; IEA electronic annotation; IMP mutant phenotype; ISO sequence orthology; ISS sequence or structural similarity; NAS non-traceable author statement

Genes annotated directly (14):
- Selenon (selenoprotein N): acts upstream of or within, IMP PMID:32661288
- Kl (klotho): acts upstream of or within, IMP (occurs in brown fat) PMID:11095966; IMP (occurs in white fat) PMID:11095966
- Prlh (prolactin releasing hormone): acts upstream of or within, IMP PMID:19033670
- Mup1 (major urinary protein 1): involved in, IDA PMID:19336396
- Mtor (mechanistic target of rapamycin kinase): acts upstream of or within, IMP PMID:25139234
- Eva1a (eva-1 homolog A, regulator of programmed cell death): acts upstream of or within, IMP PMID:28151473
- Lep (leptin): involved in, IBA; ISO; IEA
- Mc4r (melanocortin 4 receptor): involved in, ISO
- Mrap2 (melanocortin 2 receptor accessory protein 2): involved in, IMP PMID:23869016
- S100b (S100 protein, beta polypeptide, neural): involved in, NAS PMID:11891290
- Adgrf5 (adhesion G protein-coupled receptor F5): acts upstream of or within, IMP PMID:22971422 | involved in, IBA
- Col6a1 (collagen, type VI, alpha 1): acts upstream of or within, IMP PMID:23437220
- Gnas (GNAS complex locus): acts upstream of or within, IMP PMID:10712433
- Ahdc1 (AT hook, DNA binding motif, containing 1): acts upstream of or within, IMP PMID:37819197

Genes annotated directly: involved in, ISS (5):
- Mup11 (major urinary protein 11)
- Mup2 (major urinary protein 2)
- Mup3 (major urinary protein 3)
- Mup4 (major urinary protein 4)
- Mup5 (major urinary protein 5)

Further genes annotated to more specific terms (54):
Il6st, Pfkm, Phka1, Pgf, Ptges3, Acadm, Phkg1, Akt1, Atg2b, Pygb, Ppp1r3c, Adrb1, Gabarapl1, Ppp1ca, Per2, Nr1d1, Phkg2, Gck, Pygm, Nhlrc1, Stbd1, Ppp1r3a, G6pc1, Pgm1, Gys1,
Lepr, Pcdh12, Gsk3b, Gaa, Atg12, Gyg1, Tcf7l2, Wdr45b, Wipi1, Pygl, Atg2a, Rb1cc1, Phkb, Blvra, Prkag2, Ugp2, Stk40, Wdr45, Wipi2, Gys2, Gbe1, Slc37a4, Epm2a, Gnmt, Comt,
Pgm2, Phka2, Agl, Atg3

GO term: energy reserve metabolic process
The chemical reactions and pathways by which a cell derives energy from stored compounds such as fats or glycogen.
Identifier: GO:0006112
Synonyms: energy reserve metabolism
Parent terms: is a energy derivation by oxidation of organic compounds
Child terms with annotated genes: glycogen metabolic process (54)
